Organism: Homo sapiens
Source: MSigDB 2026.2.Hs, GO biological process

Members (243):
ABCA12, PDE8B, IL6ST, C2CD2L, ACSL4, CRH, FGA, NPFF, CRHBP, ALOX5, DOC2B, INHBA, NR1H4, BAIAP3, HTR1A, RASL10B, PLA2G6, RPH3AL, CARTPT, LEP, ADORA1, KCNB1, BRSK2, TFR2, ALDOA,
CLOCK, RAB11FIP3, VAMP8, HNF1A, RETN, PSMD9, STX4, IL6R, PRKACG, OSM, GPLD1, EFNA5, ANXA1, RAB8B, SCG5, CELA2A, INS, TRPM4, ILDR1, KLF7, NEUROD1, TACR1, PRKACA, ITSN1, GAL,
EDN1, INHBB, PLA2G3, FFAR1, MTNR1B, OPRK1, FGB, GALR1, RAB11FIP1, TCF7L2, PASK, C1QTNF3, UQCC2, GNAS, SIRT4, SOX4, DAB2, PICK1, NMB, AIMP1, FFAR4, GDF9, TUNAR, SLC16A1, RAB11FIP5,
MRGPRE, NR0B2, GLUD1, FOXA2, UCN3, ADCY8, DRD2, CCKAR, TM7SF3, SYT7, SELENOT, PDX1, RAPGEF4, ABCC8, CD38, GNAZ, CACNA2D1, NMU, PPARD, EPHA5, CACNG4, CCN3, TFAP2B, EDN3, FFAR2,
CRHR1, GHRH, CAPN10, SCT, KCNK16, HFE, TRPA1, GIPR, CRHR2, TARDBP, SNAP25, IL10, BMP6, NKX6-1, HNF4A, MYB, TAC1, TRPM5, SLC2A2, KISS1R, PIM3, IRS1, TNFSF11, IL11, GJA1,
CRY2, MIDN, MYRIP, SOX11, CHD7, PPARG, SYBU, RFX6, ENSA, HCAR2, GABBR1, BMAL1, ABAT, G6PC2, SNX4, SRRM3, FOXO1, KCNJ11, GNAO1, GRP, GIP, KCNA5, HADH, ADRA2C, TACR3,
IL10RA, DYNLL1, NR1D1, GPRC6A, IL1B, IL6, HLA-DRB1, ECRG4, SRI, AGT, CPT1A, MLXIPL, SSTR5, CASR, INHA, C1QTNF1, BMP8A, CAMP, RAC1, GCG, PPP3CB, PAX8, IFNG, RFX3, LRRC8A,
SPP1, UCN, AGTR1, PRKACB, KISS1, ARRB1, ZBED6, TNF, GPER1, PRKD1, HTR2C, KCNK9, P2RY1, FGG, SLC25A22, UCP2, ADCY5, MCU, STXBP4, AACS, LIF, STX1A, GHSR, FFAR3, PCK2,
GNAQ, NADK, ADCYAP1, PER2, RBP4, CHGA, JAK2, OSBP, FGF23, CYP19A1, RAPGEF3, SLC9B2, SLC8B1, GHRHR, ADRA2A, NPVF, SIRT3, CDK16, IRS2, OXCT1, GCK, VAMP7, PRKCA, GNAI1, EIPR1,
PRKN, FAM3D, SLC30A8, NNAT, BLK, GHRL, NOS2, NLGN2, TSPO, BAD, SIRT6, TACR2, JAGN1, REST, ISL1, CRY1, CCL5, NKX3-1

Gene set: GOBP_REGULATION_OF_HORMONE_SECRETION
regulation of hormone secretion
Exact source: GO:0046883
